Organism: Mus musculus
Source: miEAA, GO Annotations indirect mature

microRNAs (27):
- mmu-let-7b-5p
- mmu-let-7e-5p
- mmu-miR-130b-3p
- mmu-miR-132-3p
- mmu-miR-15a-5p
- mmu-miR-16-5p
- mmu-miR-17-5p
- mmu-miR-181a-5p
- mmu-miR-181b-5p
- mmu-miR-203-3p
- mmu-miR-20a-5p
- mmu-miR-212-5p
- mmu-miR-26a-5p
- mmu-miR-290a-5p
- mmu-miR-292a-5p
- mmu-miR-29b-2-5p
- mmu-miR-3076-5p
- mmu-miR-3108-5p
- mmu-miR-337-3p
- mmu-miR-338-5p
- mmu-miR-344d-3p
- mmu-miR-344e-3p
- mmu-miR-410-3p
- mmu-miR-590-3p
- mmu-miR-706
- mmu-miR-758-3p
- mmu-miR-9-5p

microRNA set: antigen binding (GO:0003823)
